Organism: Homo sapiens
Source: GenCC gene-disease validity submissions

Genes (1):
- ST3GAL3 (ST3 beta-galactoside alpha-2,3-sialyltransferase 3): supportive (autosomal recessive, Orphanet) PMID:37067065

Disease: ST3GAL3-congenital disorder of glycosylation
Identifier: MONDO:0979317
